Organism: Homo sapiens
Source: Harmonizome dataset DisGeNET Gene-Disease Associations
Set type: disease
Association: gene-disease associations curated from genetic association studies
Measurement: genetic association by data aggregation from genome-wide association and other genetic association studies

Genes (18):
CLEC5A CMA1 HLA-A IFNA1 IFNA13 IL1B IL1R1 IL1RN MICB PLCB4 PLCE1 PLG RBFOX1 RP1 TNF TPSAB1 TPSB2 VEGFA

Gene set: Dengue Shock Syndrome
A dengue disease that involves the most severe form of dengue fever, has_material_basis_in Dengue virus [NCBITaxon:12637] with four serotypes (Dengue virus 1, 2, 3 and 4), which are transmitted_by Aedes mosquito bite. The infection has_symptom easy bruising, has_symptom blood spots, has_symptom bleeding gums, and has_symptom nosebleeds. It is accompanied by circulatory collapse, involves hypotension, narrow pulse pressure (less than or equal to 20mm Hg), or frank shock. The shock occurs after two to six days of symptoms, followed by collapse, weak pulse, and blueness around the mouth. (Human Disease Ontology, DOID_0050125)
Link: https://www.disgenet.org/browser/0/1/0/C0376300
